# Alpha-ketoglutarate-dependent dioxygenase AlkB-like

Organism: Homo sapiens
Source: Harmonizome dataset InterPro Predicted Protein Domain Annotations
Set type: protein domain
Association: protein-protein domain associations by sequence similarity to domain signatures
Measurement: association by computational motif search

Genes (8):
ALKBH1, ALKBH2, ALKBH3, ALKBH4, ALKBH5, ALKBH6, ALKBH7, ALKBH8

Link: https://www.ebi.ac.uk/interpro/entry/IPR027450
